Organism: Homo sapiens
Source: Enrichr library Rare Diseases AutoRIF ARCHS4 Predictions
Set type: genes associated with a disease
Resource: https://amp.pharm.mssm.edu/geneshot/

Genes (200):
TLR2, TMEM127, ZC3H12A, TLR8, HLA-A, FCGRT, MYD88, SBNO2, LAPTM5, SLC7A7, MOB3C, FURIN, IFI30, MPEG1, TNFRSF1B, CYTH4, IL17RA, DHX58, PPP1R18, CYTH1, GPR84, ADAM8, ARHGAP30, ADGRE2, CXCL16,
LILRB2, MX2, DOCK2, UNC93B1, NCF2, ANXA11, FMNL1, NCF1C, LCP2, EHBP1L1, TGFB1, C3AR1, ADORA2A, RHOG, VASP, GRN, ACSL1, AP5B1, SECTM1, TYMP, IRF1, SIGLEC1, PRKCD, SIRPA, LYN,
NFKB1, STK40, PILRA, RAPGEF1, TRAF1, CD68, VAV1, IL6R, TBXAS1, SH3BP1, FCGR2B, STX11, HCLS1, PARP10, SQOR, PIM3, HK3, CYBA, NINJ1, SUSD6, ELF4, C1QC, CEBPB, OAS2, IFNGR2,
PLEKHO2, MAPKAPK2, TNFRSF14, CD4, TMBIM1, TOM1, CCR5, CD14, MYO1G, TNFAIP2, NADK, NPL, ADCY7, TYROBP, MAN2B1, PARP12, LAP3, GNAI2, FCER1G, HLA-B, PSAP, SMAP2, OSCAR, PLAUR, STAT6,
EFHD2, TNIP1, PARP14, CTSS, IL4R, PLEKHO1, SUN2, TICAM1, AOAH, PIK3R5, AMPD3, ITGAX, ARRB2, FLVCR2, IL10RA, CYP27A1, CYBB, APOL6, ARHGAP27, APOBR, LGALS9, PTPN6, CSK, FGR, STXBP2,
CD274, NUCB1, HELZ2, LILRB4, WIPF1, LSP1, CCR1, GPSM3, HCK, ITGAM, WAS, RPS6KA1, KLF13, TEP1, CD53, EHD1, NFKB2, PLCB2, SPI1, LITAF, ICAM1, STAT5A, IRF9, LILRB3, ELL,
CSF1R, RIN3, TFEB, OAS1, MGAT1, BCL3, CTSH, GMIP, HLA-E, TAP1, CD163, HLA-DRB1, SLC43A2, TRIM25, RNF19B, NFKBIE, PTAFR, IRF5, RASSF5, CTSZ, NOD2, PIK3AP1, GAK, PPM1M, EMILIN2,
GBP2, LILRB1, LCP1, MVP, ARHGAP4, RELB, SLC15A3, ADA2, NLRC5, C5AR1, ARAP1, SIGLEC9, KCNQ1, FERMT3, TCIRG1, NCKAP1L, AQP9, NCF1, OGFR, TYK2, IRF7, ARHGAP45, MYO9B, THEMIS2, APOL3

Gene set: Coccidioidomycosis
